Organism: Homo sapiens
Source: RegNetwork

Targets (7):
ACRV1, EEF1G, IL2, ILF3, PRKDC, SGSM2, SREK1

Regulator: ILF2 (interleukin enhancer binding factor 2)
